Organism: Mus musculus
Source: miEAA, miRTarBase mature

microRNAs (11):
mmu-miR-291b-5p, mmu-miR-1968-5p, mmu-miR-486a-5p, mmu-miR-673-3p, mmu-miR-3074-1-3p, mmu-miR-409-3p, mmu-miR-486b-5p, mmu-miR-335-5p, mmu-miR-291a-5p, mmu-miR-331-3p, mmu-miR-328-3p

microRNA set: H2-Q4
